# farnesyl diphosphate catabolic process

Organism: Danio rerio
Source: Gene Ontology annotations
Aspect: biological process
Evidence codes: ISS sequence or structural similarity

The chemical reactions and pathways resulting in the breakdown of farnesyl diphosphate.

Genes annotated directly (1):
- plpp6 (phospholipid phosphatase 6): involved in, ISS

Identifier: GO:0045339
Synonyms: farnesyl diphosphate breakdown; farnesyl diphosphate catabolism; farnesyl diphosphate degradation
Parent terms: is a phospholipid catabolic process; is a terpenoid catabolic process; is a farnesyl diphosphate metabolic process
